Relations of Homo sapiens NEUROD1 in curated interaction databases, through Pathway Commons

NEUROD1 interacts with CALM1 (HPRD) [PMID 10757985]; CALM2 (HPRD) [PMID 10757985]; CALM3 (HPRD) [PMID 10757985]; CCND1 (BioGRID/HPRD) [PMID 11788592]; CDKN1C (BioGRID) [PMID 19590511]; CREBBP (BioGRID) [PMID 20207472]; DPF3 (IntAct/BioGRID) [PMID 26186194, 28514442, 33961781]; DUSP3 (IntAct/BioGRID) [PMID 21988832]; EP300 (BioGRID/HPRD) [PMID 10545951, 11756538, 11788592, 14752053]; FKBP1A (IntAct) [PMID 32814053]; HAP1 (BioGRID/HPRD) [PMID 12881483]; HSPA2 (IntAct) [PMID 32814053]; HTRA2 (IntAct) [PMID 32814053]; HTT (IntAct/BioGRID) [PMID 12881483, 32814053]; KLF11 (IntAct) [PMID 32814053]; LACRT (IntAct/BioGRID) [PMID 26186194, 28514442, 33961781]; MAFA (BioGRID/HPRD) [PMID 15665000]; MAP3K10 (BioGRID) [PMID 12881483]; NDUFS1 (IntAct) [PMID 32814053]; NR0B2 (BioGRID) [PMID 14752053]; NUP58 (IntAct) [PMID 32814053]; PDHX (BioGRID) [PMID 11756538]; PDX1 (HPRD) [PMID 10636926]; PITX1 (HPRD) [PMID 9343431]; PRPH (IntAct) [PMID 32814053].
NEUROD1 interacts with RREB1 (HPRD) [PMID 12482979]; SMARCA4 (BioGRID) [PMID 16024661]; TCF12 (IntAct/BioGRID) [PMID 26186194, 28514442, 32296183, 33961781]; TCF3 (IntAct/BioGRID) [PMID 14752053, 26186194, 28514442, 33961781]; TCF4 (IntAct/BioGRID/HPRD) [PMID 11591653, 26186194, 28514442, 32296183, 33961781].
NEUROD1 is in a complex with CCND1 (CORUM) [PMID 11788592].